Organism: Gallus gallus
Source: miRDB v6.0
Method: targets predicted by MirTarget, scored from 50 to 100; a score above 80 is most likely real

Predicted targets, score 80 to 90 (79):
- ALCAM (activated leukocyte cell adhesion molecule)
- AMD1 (adenosylmethionine decarboxylase 1)
- ANKIB1 (ankyrin repeat and IBR domain containing 1)
- ANKRD29 (ankyrin repeat domain 29)
- AP3S1 (adaptor related protein complex 3 sigma 1 subunit)
- APBB2 (amyloid beta precursor protein binding family B member 2)
- API5 (apoptosis inhibitor 5)
- ARMC10 (armadillo repeat containing 10)
- ATG12 (autophagy related 12)
- B3GNT9 (UDP-GlcNAc:betaGal beta-1,3-N-acetylglucosaminyltransferase 9)
- BNIP3L (BCL2 interacting protein 3 like)
- BRD3 (bromodomain containing 3)
- CD24 (CD24 molecule)
- CDK8 (cyclin dependent kinase 8)
- CHAMP1 (chromosome alignment maintaining phosphoprotein 1)
- CLCN4 (chloride voltage-gated channel 4)
- CLOCK (clock circadian regulator)
- CNOT6L (CCR4-NOT transcription complex subunit 6 like)
- COMMD10 (COMM domain containing 10)
- CTBP1 (C-terminal binding protein 1)
- CUL2 (cullin 2)
- EIF3A (eukaryotic translation initiation factor 3 subunit A)
- ENTPD3 (ectonucleoside triphosphate diphosphohydrolase 3)
- FBXO3 (F-box protein 3)
- FOXN3 (forkhead box N3)
- GABRD (gamma-aminobutyric acid type A receptor delta subunit)
- GLRB (glycine receptor beta)
- GPD2 (glycerol-3-phosphate dehydrogenase 2)
- GPR63 (G protein-coupled receptor 63)
- IPO5 (importin 5)
- KATNAL1 (katanin catalytic subunit A1 like 1)
- KBTBD3 (kelch repeat and BTB domain containing 3)
- KCNB2 (potassium voltage-gated channel subfamily B member 2)
- KCNK9 (potassium two pore domain channel subfamily K member 9)
- KLHL2 (kelch like family member 2)
- LRRC75A (leucine rich repeat containing 75A)
- NDNF (neuron-derived neurotrophic factor)
- NDUFA5 (NADH:ubiquinone oxidoreductase subunit A5)
- NEUROG1 (neurogenin 1)
- NFATC1 (nuclear factor of activated T-cells 1)
- NRBF2 (nuclear receptor binding factor 2)
- NTS (neurotensin)
- NUDT14 (nudix hydrolase 14)
- OPA1 (OPA1, mitochondrial dynamin like GTPase)
- OTOP3 (otopetrin 3)
- PANK3 (pantothenate kinase 3)
- PAPD5 (poly(A) RNA polymerase D5, non-canonical)
- PCDH7 (protocadherin 7)
- PDE5A (phosphodiesterase 5A)
- PHF12 (PHD finger protein 12)
- PIAS2 (protein inhibitor of activated STAT 2)
- PROM1 (prominin 1)
- PRPF6 (pre-mRNA processing factor 6)
- RAB19 (RAB19, member RAS oncogene family)
- RAB4A (RAB4A, member RAS oncogene family)
- RGS8 (regulator of G-protein signaling 8)
- RTKN2 (rhotekin 2)
- SDR16C5 (short chain dehydrogenase/reductase family 16C, member 5)
- SEPHS1 (selenophosphate synthetase 1)
- SESN3 (sestrin 3)
- SLC51AL (organic solute transporter subunit alpha-like)
- SNCA (synuclein alpha)
- SPATA18 (spermatogenesis associated 18)
- SPRY4 (sprouty RTK signaling antagonist 4)
- ST7 (suppression of tumorigenicity 7)
- SUZ12 (SUZ12 polycomb repressive complex 2 subunit)
- SV2C (synaptic vesicle glycoprotein 2C)
- SVEP1 (sushi, von Willebrand factor type A, EGF and pentraxin domain containing 1)
- SYT13 (synaptotagmin 13)
- TIMP2 (TIMP metallopeptidase inhibitor 2)
- TLCD5D (TLC domain containing 5D)
- TM9SF3 (transmembrane 9 superfamily member 3)
- TNPO1 (transportin 1)
- TRAPPC3 (trafficking protein particle complex 3)
- TTPAL (alpha tocopherol transfer protein like)
- UBE2V2 (ubiquitin conjugating enzyme E2 V2)
- ULK4 (unc-51 like kinase 4)
- USP48 (ubiquitin specific peptidase 48)
- ZMYND8 (zinc finger MYND-type containing 8)

Predicted targets, score 90 to 100 (41):
HMGN5, PTPRT, XPO1, FAT1, MAP2, KHDRBS2, KCNC1, USP33, GLRX5, STX11, DCAF7, TMEFF1, NSUN2, HTR1D, KCNQ5, SYT1, FBXW2, PHYHIPL, SBNO1, GSTK1, EPC2, LSM11, MBNL3, DOLPP1, UBLCP1,
PLPPR5, MEGF11, WIF1, MAPK4, RALA, NAP1L1, KLC1, FGL2, TFDP2, PRDM6, ANK3, BIVM, PRUNE2, B4GALT6, FHDC1, SLITRK1

Transcript models since retired from RefSeq, score 80 or more (107):
- XM_004935577
- XM_004935624
- XM_004935990
- XM_004937339
- XM_004939433
- XM_004941236
- XM_004941237
- XM_004941238
- XM_004941239
- XM_004942428
- XM_004942430
- XM_004946986
- XM_004946990
- XM_004946993
- XM_004947062
- XM_004947063
- XM_004947064
- XM_004947065
- XM_004947066
- XM_004947068
- XM_004948024
- XM_004948025
- XM_004948028
- XM_015275345
- XM_015277319
- XM_015278245
- XM_015278246
- XM_015278247
- XM_015278248
- XM_015278249
- XM_015278253
- XM_015278254
- XM_015278255
- XM_015278522
- XM_015279386
- XM_015279387
- XM_015279475
- XM_015279534
- XM_015281775
- XM_015282404
- XM_015282541
- XM_015282543
- XM_015283863
- XM_015283984
- XM_015285308
- XM_015285561
- XM_015285562
- XM_015285563
- XM_015285564
- XM_015286157
- XM_015287492
- XM_015287740
- XM_015287741
- XM_015287742
- XM_015287743
- XM_015289318
- XM_015289319
- XM_015289322
- XM_015289323
- XM_015289325
- XM_015289327
- XM_015289328
- XM_015289329
- XM_015289330
- XM_015289331
- XM_015289332
- XM_015289333
- XM_015289334
- XM_015289339
- XM_015289340
- XM_015289342
- XM_015290449
- XM_015290450
- XM_015290451
- XM_015290453
- XM_015290455
- XM_015290456
- XM_015290457
- XM_015290892
- XM_015291396
- XM_015291398
- XM_015292235
- XM_015292237
- XM_015292238
- XM_015292240
- XM_015292241
- XM_015296701
- XM_015296702
- XM_015296703
- XM_015296705
- XM_015296708
- XM_015296712
- XM_015296714
- XM_015296783
- XM_015296784
- XM_015296785
- XM_015296786
- XM_015296788
- XM_015297107
- XM_015297991
- XM_015300408
- XM_015300482
- XM_417344
- XM_420631
- XM_420680
- XM_426077
- XM_428938

microRNA: gga-miR-12271-5p
